Gene set: second-messenger-mediated signaling (GO:0019932)
Species: Saccharomyces cerevisiae
Database: YeastEnrichr library GO Biological Process 2018
Set type: genes annotated to a Gene Ontology biological process

Genes (10):
- LCB4 (sphinganine kinase LCB4)
- DPL1 (sphinganine-1-phosphate aldolase DPL1)
- LCB5 (sphinganine kinase LCB5)
- RCN1 (Rcn1p)
- LCB3 (sphinganine kinase LCB3)
- VTC4 (Vtc4p)
- RSF1 (Rsf1p)
- CMD1 (calmodulin)
- BXI1 (Bxi1p)
- CDC31 (centrin)
